# fatal familial insomnia

Organism: Mus musculus
Source: Alliance of Genome Resources disease annotations
Evidence codes: IEA electronic annotation; TAS traceable author statement

A prion disease that is characterized by insomnia, hallucinations, dementia and death, located in the brain.

Associated genes (3):
- Mir146 (microRNA 146): implicated via orthology, IEA based on MIR146A (Hsa)
- Nefl (neurofilament, light polypeptide): marker via orthology, IEA based on NEFL (Hsa)
- Prnp (prion protein): implicated via orthology, IEA based on PRNP (Hsa) | implicated, TAS (Prnp<tm2Lnq>) PMID:19709627; TAS (Prnp<tm2Lnq>) PMID:23959875

Shown not to apply (1):
- Prnp : not implicated, TAS (Prnp<tm1Rcm>) PMID:9462739; TAS (Prnp<tm1Edin>) PMID:10581259

Identifier: DOID:0050433
Synonyms: familial fatal insomnias; FFI
Parent terms: is a prion disease; is a Sleep Initiation and Maintenance Disorders
